Organism: Mus musculus (genes given as human orthologs)
Source: Harmonizome dataset ChEA Transcription Factor Binding Site Profiles
Set type: transcription factor binding site profile
Association: gene-transcription factor binding site profile associations from low-throughput or high-throughput transcription factor functional studies
Measurement: association by data aggregation

Genes (587):
POLR3D, CARM1, CEBPD, CITED2, ACTR3, MAPK9, CXCL12, PRKAB1, NCOR1, ZYX, SIN3A, PRKCA, KMT5B, MAK, BAMBI, COPS5, STEAP3, ELF1, BIN1, FTH1, PRKCD, ATF1, BAG1, PDE3B, PRKCE,
TMEM126A, PRKDC, KDM3A, S1PR1, ITGA1, INSR, PRMT1, JUNB, NBN, CCNK, TGFBRAP1, CSNK2A1, MAP3K8, MAP3K4, APAF1, SYNJ1, ACTL6A, LNPEP, CDK1, HIF1A, SNTA1, CALM3, PLCG1, WWP1, CRTC1,
CDK4, SH2B2, UBE2D1, CBLL1, CYCS, CDC42, LMAN1, COP1, FKBP8, KAT8, ASAP1, EEF2, NEDD4L, VAMP3, GADD45A, DOCK4, PTPRJ, VEGFA, ITGA3, GAPDH, ADM, MLST8, DCP1A, ZFP36, IREB2,
GGA3, UBTF, IRF1, CABLES1, CBLB, MAP2K2, ARHGAP26, MACROH2A1, YAP1, DUSP10, GIT1, ATF2, EXOC5, SLC3A2, CREB1, FURIN, ARF4, TRAF6, CDK5, OCLN, CEBPB, IL17RD, TRRAP, ALDH9A1, HSP90AA1,
MAPKAPK3, EIF4G1, NRIP1, SMARCA4, KPNA1, TAB1, ARFGAP1, CHUK, NDRG1, ASAP2, EFNA1, FOS, DYNLRB1, YY1, CLTB, SMARCC2, PTPRK, NFYC, RASA1, RELB, CABIN1, POU2F1, TLE5, TGIF1, FGA,
EGLN1, STAT5B, MSH2, APPL1, EPS15, SLC2A1, IRF8, STRA13, RAC1, CUL1, CTDSP2, EIF4E, EGFR, JAK1, ABI1, RHEB, UBE3A, IGF1, RAB5A, COL18A1, MAPK3, ETS1, MAPK1, CDH2, HSP90B1,
HES1, EIF4B, PARD3, CSE1L, TCF3, ICAM1, RAB4A, MET, NCK1, ITGAV, DROSHA, PBX3, VAV2, MAP4K1, ELK4, LRIG1, ROCK2, FZD5, CCNE1, TAP1, SIRT1, DVL3, TSG101, NME1, PPP2R5A,
MAFG, CREM, ID2, DEPTOR, PPP1CA, DAXX, MAP2K5, STAT5A, TSC1, SERPINI1, RB1CC1, AKT1S1, PARD6A, YWHAZ, FOXO3, TGFBR1, TRIM28, ALDOA, PTGES2, CTDSP1, ATM, HSPD1, ERC1, VASP, LDHA,
PCNA, BCL10, PDK1, TAF9, TCF4, IQGAP1, ROCK1, CAD, STAT3, MDFIC, KIFC3, IRS1, ARPC5, NECTIN2, ZMIZ1, SMAD2, MAP4K4, LAMC1, RIPK1, USP8, DDIT3, SHC1, SOD2, PKM, PGM1,
BRK1, CTSD, NME2, LCK, DOCK1, RB1, SOCS5, HIC1, DUSP6, PPP1R13L, RALGDS, TLE4, ARNT, JAK2, MAP2K1, BAX, TRIP10, TMF1, GNAQ, SLTM, CRIP2, TRIAP1, DLG1, CD82, EXOC2,
BIRC5, PAWR, PTPN11, BIRC2, SMAD4, MDM2, MAP3K3, SPAG9, CTNNBIP1, CDK2, MAP3K10, E4F1, ADAM10, PXN, YWHAH, BHLHE41, ITGA5, NFATC3, UBE2I, EIF4EBP1, CLTC, BCL3, ZFAND5, PLK3, MMP14,
CTBP1, AFDN, TLN1, FST, EEF2K, AP1M1, TGFBR3, KAT2B, IL6ST, DDIT4, PERP, CRK, KDELR1, IRS2, ARHGEF11, NFYA, TBC1D4, DGKA, RHOQ, CAPN2, PPM1D, TGFA, BAD, PPP2CA, KLC1,
RICTOR, TCF7L1, MXD4, SMAD6, RCC1, PTPN21, CYTH3, HTT, CDKN2B, RCHY1, SKIL, RBL1, FBXO8, SUPT3H, CLU, EGLN3, RRM2B, BCL6, BCAR1, RCAN1, PDGFRA, ARPC1B, CRP, CTNNB1, PTPA,
EGR2, MAP2K3, DUSP1, CCNB1, PAG1, ACTN4, VAMP2, KAT5, BTG2, KSR1, CCNA2, STAT1, NFKB2, RPL5, CSF1, PIP5K1C, CBL, BAK1, CCND1, IGFBP1, SAP30, DSP, MEF2D, PPP1R15A, NFKBIB,
SMAD7, CCN1, MTOR, MST1, FGFR4, CSDE1, PPP5C, NCOA4, SNIP1, TJP2, MLH1, DLX1, NFKB1, BNIP3, RELA, MAF, SKP2, ODC1, BMP7, ATF4, IFNAR2, ATF3, SIPA1, PIP5K1A, IKBKB,
SOCS3, CYTH2, GIT2, SMAD1, IFNAR1, EPN1, TADA2B, SNX1, CPE, MEF2A, MAX, IBTK, PIM1, RHOA, EXOC6, GFRA1, ARPC2, JAK3, SRF, MAP2K4, PLD1, MCL1, CSRP2, PTPRA, TGFBR2,
RNF111, CBFB, TLE1, JUN, HNF4A, RALA, ITGB5, FES, PMS2, CDKN1B, CASP3, TCP1, RRAS, GATA3, RAPGEF1, RIOX2, IRF5, RASSF1, MAPK8IP3, NUCLEOLIN, LATS2, ACTR2, MYO6, NFATC1, XPO1,
STAT6, MTDH, PPP3CC, FECH, CDK6, MAPK8, BTRC, SMYD2, DUSP8, HMGA1, RAB11A, DDX5, HSPA8, MAP3K5, SORBS1, PFKL, MAPKAPK2, DACT2, MALT1, CALM2, PATZ1, FOSL2, CCND3, RAB11FIP3, PRDX3,
DDX18, STRAP, WASL, MAP3K6, XRCC6, NDRG2, NR3C1, IL4R, MYC, AP2A1, CHMP3, SOCS1, STX4, GRB7, GNAI3, F3, NCOA2, KPNB1, ARF5, JMY, GDF15, MAP3K1, FOXO1, SOS1, TAF4B,
KDM1A, PIK3R1, ENO1, VAV1, ARHGDIA, PA2G4, MITF, SESN1, CDK5R1, GTF2H2, ITSN1, PRKCZ, BHLHE40, FOXH1, FKBP4, SREBF1, PIAS3, SKI, GPAM, EP300, ADRB2, ARFIP2, CFLAR, FN1, PTPN6,
ME2, EIF2AK2, CEBPA, NCKAP1, CDKN1A, ITGA6, ARAP2, HIPK2, KRT8, ZFYVE16, UBE2D3, KPNA2, MAP3K2, LMO4, DGCR8, UBA3, CSK, BAIAP2, FBXO32, FOSB, GBF1, ATG13, JUP, FDXR, NUP153,
JUND, HDAC2, TNFAIP3, BMI1, CAMK2D, PDCD4, B2M, GSK3B, CYLD, NFKBIA, MAP3K12, EGR1, VCL, RIPK2, AXIN2, BBC3, CLIP1, YWHAE, NDUFAF2, ITGB1, POLDIP3, ATF6, VTN, HMOX1, FKBP5,
TAF10, BMPR2, TAF12, PCBP4, SH3BP5, ACAP2, BCL2L11, TFRC, PFKFB3, MAPKAPK5, FKBP1A, DYRK2, SMAD3, MAP3K7, SSH1, PPP3CA, PRKACA, HSPB1, SETD7, TNFRSF1A, TJP1, SNAI2, HNRNPA1, APC, DNMT3A,
ARAP1, DUSP5, REL, EIF4A1, PTMA, E2F3, KDM4C, ZFP36L1, LYN, DNM1, PTEN, LBP

Gene set: NUCKS1-24931609-HEPATOCYTES-MOUSE
Study: PMID:24931609
